Set: Human adenovirus B3 protein IVa2 (gene: IVa2)
Species: Homo sapiens
Database: Enrichr library Virus-Host PPI P-HIPSTer 2020
Set type: human proteins that interact, or are predicted to interact, with a virus or viral protein
Resource: http://phipster.org/

Genes (60):
- ABCA1 (ATP binding cassette subfamily A member 1)
- ABCA10 (ATP binding cassette subfamily A member 10)
- ABCA12 (ATP binding cassette subfamily A member 12)
- ABCA2 (ATP binding cassette subfamily A member 2)
- ABCA3 (ATP binding cassette subfamily A member 3)
- ABCA5 (ATP binding cassette subfamily A member 5)
- ABCA6 (ATP binding cassette subfamily A member 6)
- ABCA7 (ATP binding cassette subfamily A member 7)
- ABCA9 (ATP binding cassette subfamily A member 9)
- ABCB1 (ATP binding cassette subfamily B member 1)
- ABCB10 (ATP binding cassette subfamily B member 10)
- ABCB11 (ATP binding cassette subfamily B member 11)
- ABCB4 (ATP binding cassette subfamily B member 4)
- ABCB5 (ATP binding cassette subfamily B member 5)
- ABCB8 (ATP binding cassette subfamily B member 8)
- ABCC1 (ATP binding cassette subfamily C member 1 (ABCC1 blood group))
- ABCC10 (ATP binding cassette subfamily C member 10)
- ABCC11 (ATP binding cassette subfamily C member 11)
- ABCC12 (ATP binding cassette subfamily C member 12)
- ABCC2 (ATP binding cassette subfamily C member 2)
- ABCC3 (ATP binding cassette subfamily C member 3)
- ABCC5 (ATP binding cassette subfamily C member 5)
- ABCC6 (ATP binding cassette subfamily C member 6)
- ABCC9 (ATP binding cassette subfamily C member 9)
- ABCD2 (ATP binding cassette subfamily D member 2)
- ABCE1 (ATP binding cassette subfamily E member 1)
- ABCG2 (ATP binding cassette subfamily G member 2 (JR blood group))
- ABCG4 (ATP binding cassette subfamily G member 4)
- ABCG8 (ATP binding cassette subfamily G member 8)
- APP (amyloid beta precursor protein)
- ATM (ATM serine/threonine kinase)
- BRCA1 (BRCA1 DNA repair associated)
- CFTR (CF transmembrane conductance regulator)
- CSNK2A1 (casein kinase 2 alpha 1)
- CTNNB1 (catenin beta 1)
- ESR1 (estrogen receptor 1)
- EZR (ezrin)
- FN1 (fibronectin 1)
- GRB2 (growth factor receptor bound protein 2)
- MSN (moesin)
- NEDD8 (NEDD8 ubiquitin like modifier)
- OPA1 (OPA1 mitochondrial dynamin like GTPase)
- RAD23B (RAD23 nucleotide excision repair protein B)
- SRC (SRC proto-oncogene, non-receptor tyrosine kinase)
- STAT1 (signal transducer and activator of transcription 1)
- STAT3 (signal transducer and activator of transcription 3)
- SUMO1 (small ubiquitin like modifier 1)
- SUMO2 (small ubiquitin like modifier 2)
- TAP1 (transporter 1, ATP binding cassette subfamily B member)
- TAP2 (transporter 2, ATP binding cassette subfamily B member)
- TARS1 (threonyl-tRNA synthetase 1)
- TERF2 (telomeric repeat binding factor 2)
- TK1 (thymidine kinase 1)
- TRIB3 (tribbles pseudokinase 3)
- TRIM28 (tripartite motif containing 28)
- UBB (ubiquitin B)
- UBC (ubiquitin C)
- UBD (ubiquitin like modifier D)
- VARS1 (valyl-tRNA synthetase 1)
- VCP (valosin containing protein)
